# Achromatopsia 5

Organism: Rattus norvegicus
Source: Rat Genome Database disease ontology annotations
Evidence codes: ISO sequence orthology

Genes annotated directly (1):
- Pde6c (phosphodiesterase 6C): ISO from ClinVar PMID:16199547

Identifier: DOID:9007377
Parent terms: is a achromatopsia; is a Hereditary Eye Diseases
